Organism: Homo sapiens
Source: Enrichr library Enrichr Users Contributed Lists 2020
Set type: gene lists contributed by users
Resource: https://maayanlab.cloud/Enrichr

Genes (397):
OLFML2B, SCNN1A, SYK, ACOT1, PARPBP, GLRX, IL27, CEACAM7, LTBR, ANXA3, ITGAM, CD300LD, IFITM2, TMEM40, NCAPH, CD33, ANXA1, CCNF, ANGPTL2, ENDOU, MMP9, FPR2, P2RY12, RGS18, KNTC1,
PVRIG, CIP2A, CADM1, FCER1G, CDKN3, PROK2, HELLS, KIF18B, TREM1, PTAFR, FCGR2B, PLIN2, RAD51AP1, F11R, LPCAT2, FAM217B, VCAN, SPC24, SPC25, SIRPA, OAS2, FOXD4L6, LAIR1, HPR, TGFB3,
KNL1, CKS1B, NUSAP1, GPNMB, MCEMP1, CABLES1, GATM, TTK, IL1B, IQGAP3, NT5DC2, PSG9, NEK2, CKAP2, KLF1, CDC25C, SLC1A1, FAM20A, CKAP4, TGFBI, TBXAS1, C1QA, C4B, CCR5, EPB41L3,
DMXL2, CENPE, PSG7, ADAMDEC1, ALOX5AP, MGST1, MEFV, UHRF1, GCNT2, FPR1, MGARP, SLC40A1, ABCD2, ARL11, NOS2, CENPH, CHEK1, KIF2C, TPX2, ADGRE1, KCNJ2, GZMB, PAQR9, CD163, TMEM37,
SHCBP1, CDCA3, RAB3IL1, CDC45, DHRS9, PLAUR, THEMIS2, NCF1C, PRR11, NUPR1, GGT1, TROAP, GZMK, PRAM1, SAPCD2, SLPI, CDCA8, NEB, MMP8, MARCKS, PCLAF, B4GALT6, FES, OLFM4, RHOV,
CXCR2, LRRN4, RAPGEF3, SLC11A1, RAB44, CPNE2, WDFY3, IL13RA1, C4A, LMTK1, CCR1, FCGR2C, GPX3, PI16, MUC1, CEBPD, CDC42EP2, TACSTD2, ALOX5, CENPS, CLEC12A, TOP2A, CLEC2L, GDA, SNX9,
CCR3, HK3, GAS2L3, FFAR2, SACK1G, TGM1, PSG6, STON2, NFE2, IFNLR1, PSG3, BARD1, LRRC25, MPEG1, MAFB, LAIR2, HFE, CDC6, CKAP2L, PPP1R3D, DIAPH3, GPR27, CD177, RRM2, ESPL1,
MTFR2, TRPM2, SGO1, CSF3R, PLEKHF1, BUB1, TIFA, CD302, MIAT, FOXD4L5, C5AR1, NLRP12, CEP55, HMOX1, DPEP2, GGTLC1, CLEC7A, AGPAT4, LRP1, PSG1, IGSF6, PLA2G7, FOXD4, HP, CLEC5A,
SKA1, MS4A3, CDK1, NCF1B, EXO1, TYROBP, ANKRD33B, PTGS1, HNMT, STEAP4, BRIP1, ALDH3B1, MTUS1, MUC20, TGM2, C1QC, NCAPG, UPP1, FANCD2, PLCG2, PRTN3, MKI67, CEACAM1, CRYBA4, CLEC4D,
EMILIN2, CFB, NCF1, CCDC180, CCNB2, HAVCR2, SLC16A3, MCM10, MRC1, TBKBP1, CITED4, GPR84, GPR141, UBE2C, TNFRSF21, C6, LRRK2, LCN2, CENPF, SYCE2, PSG4, GGTLC2, FOXM1, ACOD1, CENPS-CORT,
SEMA6B, CD300LB, ANKRD22, NR1H3, MAGI1, S100A9, CACNA1I, HACD4, LEFTY1, EPS8, ENTPD3, UGT1A9, IFITM1, SORT1, NUF2, HDC, CDCA2, P2RY13, F10, UGT1A3, GGTLC3, UGT1A5, NCF2, FPR3, UGT1A8,
CD5L, PLA2G4A, STOM, IGFBP6, UGT1A10, PIF1, CCR2, OLFML3, CCNB1, CRYBB1, BUB1B, AURKB, SKA3, C4B_2, FOXD4L4, FGD4, NFAM1, SGMS2, LYN, MS4A4A, PLAC8, BMX, ARAP3, PASK, TREML4,
CD300LF, FCGR2A, IFITM3, PSG8, GGT2P, RHOU, MT3, ELANE, GZMH, SPAG5, KIF14, GGT3P, PYGL, C1QB, LTF, METRNL, NCAPG2, FOXD4L3, COL5A1, PILRB, IL1R1, DOK3, CTSG, LRG1, CRISPLD2,
SIGLEC6, TINAGL1, HCK, ADAM12, CD14, NXNL1, F2RL2, CEACAM5, RBM47, CDC20, KCNK13, ACOT2, CFP, EPHA3, FIGNL1, MMP25, CCNA2, SPI1, ASPRV1, CCNE1, PLK1, CFH, CSF2RB, PALM, MAPK13,
UGT1A1, UGT1A4, MYBL2, RORC, KLF5, CDCA5, PLBD1, LIPG, BIRC5, POLE2, S100A8, SYTL3, ARHGAP23, CEACAM6, FOXD4L1, TARM1, BST1, ORC1, PBK, TBX21, TNFAIP2, RBM24, IL12RB2, MS4A4E, IL1RN,
AMER2, APOC2, MCAM, NKG7, OGFRL1, AGAP1, APP, SPIRE1, RHAG, ANLN, PADI4, GPAT3, STIL, IGF2BP3, UGT1A7, HMMR, CLEC4E, ABCB4, HLX, CD300A, KIF11, SPINT1

Gene list: downSepsis
